Organism: Danio rerio
Source: Gene Ontology annotations
Aspect: molecular function
Evidence codes: ISS sequence or structural similarity

Genes annotated directly (1):
- plekha7a (pleckstrin homology domain containing A7a): enables, ISS

GO term: delta-catenin binding
Binding to the delta subunit of the catenin complex.
Identifier: GO:0070097
Parent terms: is a protein binding
